Organism: Homo sapiens
Source: ChEA3 tissue library, osteoblast
Content: genes co-expressed with the factor in samples of this tissue

Co-expressed genes (300):
ZBED8L, DHX32, ZNF607, ZNF525, ZNF700, TM9SF2, ZNF14, JKAMP, ZNF189, RNF6, EXOC1, ITGB5, SLC39A6, RELCH, ZNF112, GLRB, SPON1, EDEM3, NSUN3, RP11-443P15.2, CMTR2, MACO1, GTF2A1L, SARAF, ZNF136,
CLCN3, DNAJB9, MFSD1, BBS12, PMEPA1, KLHDC10, ZNF433, SACM1L, TSTD2, ZMYM6, IFT70A, ZNF569, ZNF134, ZNF322, TMED10, DNAJC3, RIOK3, ZNF140, PRSS23, GPBP1L1, CMTM4, ZBTB11, ZNF613, ATRN, KIFAP3,
NOMO2, SEL1L, TMEM181, NALF1, ZNF287, GCC1, TLK1, ZNF671, ARFIP1, MIA2, RNMT, PRDM10, CSGALNACT2, GFPT1, LAMP2, ZNF816, TRPA1, DORIP1, PIGN, ZNF229, MXD1, CCPG1, RBM41, ZNF582, VPS37A,
FUCA1, GNA13, AL513122.1, AGL, SEC61A2, MANEA, ZSCAN32, ZNF836, MFSD8, EIF2AK3, BPGM, ODR4, SCAMP1, ZNF84, DCUN1D4, BAMBI, ASB7, ZNF547, PDCD6IP, AP5M1, TRMT1L, CLDN12, PTAR1, TLR6, ZNF248,
ZBTB14, KIAA0753, ZNF18, KLHL28, SLC35B3, RNF146, MINDY3, SLC22A16, DIPK1A, UPRT, CCNT2, TUBE1, KLHL9, PHTF1, FYRD1, UTP14C, ZNF420, GORAB, DNAJB14, MTM1, RAB6A, ZNF879, SCARB2, ZNF132, RGPD6,
RAB3GAP2, EPDR1, ZNF12, MAP4K5, ETNK1, TM9SF3, KRIT1, TDRP, ZNF41, LDHD, PLEKHA8, PCNX4, ADAM20P1, ZNF761, COG3, GS1-124K5.7, MTDH, IFT70B, WDR26, ZNF354A, TMX3, ZNF615, EFR3A, MSANTD4, ATP6AP2,
LMLN, ZXDB, TRIM13, ZBTB7C, ZNF770, FPGT, IPO13, ARL6, AKAP10, STT3B, SPIN3, PARG, CHIC1, NCKAP1, ANXA1, LMBRD2, ZFP28, PGM3, ZMPSTE24, ZFP37, ZNF30, HEATR5B, MAP9, ABCA11P, ZNF227,
ITFG1, REEP5, RIT1, CDC50A, ANKRD46, LCA5, SLC25A36, ZNF616, EXD2, ARL8B, KBTBD7, DCAF17, ASTE1, SAMD9L, TBCEL, ZNF224, RP11-111K18.1, SPRY3, INTS10, EXOC8, ZNF566, PCDHB3, SH3YL1, ACVR1, RMDN2,
MKLN1, ANO6, PYROXD1, NAPEPLD, AC009963.3, ZKSCAN4, ZNF502, CFAP206, ZNF518A, CLTC, PTPDC1, RP11-295P9.13, IFRD1, ZNF432, CCDC174, ATP2C1, RHOT1, UBA5, ZNF491, FAM91A1, TGOLN2, ZNF570, UGGT2, AKAP11, TNKS2,
ZNF623, GPATCH2L, IARS2, CCSER2, HS2ST1, SLC71A1, TMEM267, CCDC47, ZNF175, ZNF135, ADCY10P1, TMED7, AFTPH, CRIPAK, FRG1DP, ZNF75D, MED23, VPS4B, CUBN, CASD1, SETD7, LLNLF-18A12.1, RP11-229P13.27, KIAA0232, TACR2,
TTC13, MTPN, ZNF841, TOR1B, SLC23A2, CSRNP2, NAP1L3, OSTM1, MAN2A1, CLN8, PNPLA8, WDR47, ELMOD2, VPS26B, TCTN3, CNEP1R1, BMI1, FBXO42, ZNF624, BRAF, RNF170, PABPC5, LINS1, RBAK, XPOT,
BMAL1, ZNF45, NOMO1, KDM5B, OR8G5, CAMSAP2, EVI5, CHST15, SH3GL1P1, ZNF468, TMEM167B, ZNF155, ZNF222, ZNF182, CYP2E1, DNAAF11, IFITM10, SMARCAD1, NEMF, RALGAPB, GMCL1, CYP2R1, SPIRE1, RTN4, RNF14

Transcription factor: ZNF223 (zinc finger protein 223)
